Organism: Homo sapiens
Source: MSigDB 2026.2.Hs, Human Phenotype Ontology

Members (62):
- NKX2-1 (NK2 homeobox 1)
- CSF2RA (colony stimulating factor 2 receptor subunit alpha)
- ENG (endoglin)
- MYH7 (myosin heavy chain 7)
- CSF2RB (colony stimulating factor 2 receptor subunit beta)
- SMPD1 (sphingomyelin phosphodiesterase 1)
- MYL2 (myosin light chain 2)
- SELENON (selenoprotein N)
- CD40LG (CD40 ligand)
- RHAG (Rh associated glycoprotein)
- MARS1 (methionyl-tRNA synthetase 1)
- PHOX2B (paired like homeobox 2B)
- RTEL1 (regulator of telomere elongation helicase 1)
- IFT140 (intraflagellar transport 140)
- RYR1 (ryanodine receptor 1)
- ATP11A (ATPase phospholipid transporting 11A)
- GATA6 (GATA binding protein 6)
- DSP (desmoplakin)
- TPM2 (tropomyosin 2)
- SOX17 (SRY-box transcription factor 17)
- LRP12 (LDL receptor related protein 12)
- SLC35A1 (solute carrier family 35 member A1)
- SFTPA2 (surfactant protein A2)
- STAC3 (SH3 and cysteine rich domain 3)
- SFTPA1 (surfactant protein A1)
- ABCA3 (ATP binding cassette subfamily A member 3)
- BTNL2 (butyrophilin like 2)
- STN1 (STN1 subunit of CST complex)
- MUC5B (mucin 5B, oligomeric mucus/gel-forming)
- RHCE (Rh blood group CcEe antigens)
- TPM3 (tropomyosin 3)
- LONP1 (lon peptidase 1, mitochondrial)
- HLA-DRB1 (major histocompatibility complex, class II, DR beta 1)
- PTRH2 (peptidyl-tRNA hydrolase 2)
- DST (dystonin)
- EIF2AK4 (eukaryotic translation initiation factor 2 alpha kinase 4)
- TERC (telomerase RNA component)
- ZFPM2 (zinc finger protein, FOG family member 2)
- HBB (hemoglobin subunit beta)
- FGFR3 (fibroblast growth factor receptor 3)
- FDXR (ferredoxin reductase)
- ITGA7 (integrin subunit alpha 7)
- SLC34A2 (solute carrier family 34 member 2)
- FAM13A (family with sequence similarity 13 member A)
- CACNA1S (calcium voltage-gated channel subunit alpha1 S)
- ACTA1 (actin alpha 1, skeletal muscle)
- SEL1L (SEL1L adaptor subunit of SYVN1 ubiquitin ligase)
- CNOT1 (CCR4-NOT transcription complex subunit 1)
- NDUFS8 (NADH:ubiquinone oxidoreductase core subunit S8)
- SOX9 (SRY-box transcription factor 9)
- SFTPB (surfactant protein B)
- HACD1 (3-hydroxyacyl-CoA dehydratase 1)
- DPP9 (dipeptidyl peptidase 9)
- PARN (poly(A)-specific ribonuclease)
- MAP3K20 (mitogen-activated protein kinase kinase kinase 20)
- SFTPC (surfactant protein C)
- AHDC1 (AT-hook DNA binding motif containing 1)
- DMRT2 (doublesex and mab-3 related transcription factor 2)
- FBN1 (fibrillin 1)
- IRF4 (interferon regulatory factor 4)
- TERT (telomerase reverse transcriptase)
- RHD (Rh blood group D antigen)

Set: HP_ABNORMAL_BLOOD_GAS_LEVEL
Abnormal blood gas level. An abnormality of the partial pressure of oxygen or carbon dioxide in the arterial blood. [https://orcid.org/0000-0002-0736-9199]
Exact source: HP:0012415
